# regulation of gene expression (part 1 of 2)

Organism: Homo sapiens
Source: Harmonizome dataset GO Biological Process Annotations 2015
Set type: biological process

Any process that modulates the frequency, rate or extent of gene expression. Gene expression is the process in which a gene's coding sequence is converted into a mature gene product or products (proteins or RNA). This includes the production of an RNA transcript as well as any processing to produce a mature RNA product or an mRNA (for protein-coding genes) and the translation of that mRNA into protein. Some protein processing events may be included when they are required to form an active form of a product from an inactive precursor form. (Gene Ontology, GO_0010468)

Genes (3832):
UTP4, ANXA4, STING1, ZNF426, ERI1, TIAL1, IRF2BP2, ZNF845, ING3, ZNF235, CDX2, MET, PNRC2, ZNF775, TTF1, FSTL3, TAF6L, ENC1, SIRT5, MEGF8, EPCAM, ZNF662, TASP1, SPEN, CNPY2,
HIVEP2, ZKSCAN7, CPEB2, TRIM38, MDK, CHAF1B, SMARCA1, KDM6B, ING5, ZNF891, NCOR2, CBX7, ZNF646, HEMK1, RYR2, DNTTIP2, RBBP5, SCML1, TFAP2D, NFIC, HDGFL1, ATXN1, GALR3, SSBP3, PTBP2,
LANCL2, NR1D1, BACH2, SPHK1, ZSCAN20, TBX5, URI1, TOX, LBX2, POU5F2, SIRT2, SORT1, BCL6, FOXN2, JUNB, RHOH, TNF, RWDD3, TYMS, BCOR, TDRKH, EIF3K, CCNT2, CDCA7L, POLR3G,
ZNF589, COL2A1, ZNF446, WWOX, TAL2, NLK, RFX6, CGGBP1, WHRN, ELOB, HIF3A, STAB2, REXO4, DEPDC1, SMURF1, DVL2, HMX2, ZNF674, ZNF12, NFATC1, ZKSCAN8, CDON, SBNO2, FOXP3, PSIP1,
INO80D, ZNF90, ECM1, LPXN, POU4F1, SIGIRR, ZNF33A, ITGA3, CFLAR, PDCD5, RIPPLY2, TSFM, TAF3, FOXA2, CNOT7, ZNF692, FOXF1, RIPK1, SIRT7, HOXA13, HOXB4, ZNF251, MITF, ZNF550, HOXC9,
NOC2L, BBS2, KDM4E, TDRD9, KRT17, IRX5, IRS1, PRKD1, CDC37L1, AVPR2, MED7, CD3D, IL25, TRIM71, AEBP1, MAP3K2, ZNF268, SNAPC3, LMO2, PHGDH, ZHX2, KMT5B, ZPR1, S100A8, TBPL1,
WNT5A, MAPK3, LSM14B, NEUROG1, KHSRP, AGRN, HCFC1, DNAJA3, HOXA1, CRH, ZNF219, PRMT3, SLIT2, LAMP1, PRNP, RBMY1A1, ZNF280C, RBFOX1, PARP10, TRIM24, STAT6, TAF2, MOV10, SCRT2, PAF1,
SFRP2, RNF40, NFE2, ORC1, IFI27, MYC, ZNF20, COPRS, GATA5, RPE65, FOXJ3, GTF2B, DPF1, ARID5B, CYP1A2, DLX1, RNF6, ZNF75A, STAT1, SMYD1, DDX1, MGA, SON, MORF4L1, CDK7,
TBP, DUX4L4, PREB, USP47, ZNF70, SGMS1, GAL, CRABP2, HOXC4, MAEL, ZNF513, METAP1, BHLHE40, RXRG, MIF, CBL, PIM1, SOX13, BTK, PHF19, GLMP, HMGA2, ZBTB8A, RBFOX2, TSG101,
TMPO, PERM1, ZNF568, ZIC2, RERE, TGS1, NSD2, ZNF436, AKT2, CSRNP2, PCBD2, ZNF224, SMAD3, NFKB1, AICDA, TMF1, ZNF10, MEF2D, HAS3, SRSF10, SERTAD2, CELSR2, ATF7, KMT5C, GDF1,
TRAF2, PRDM13, CC2D1B, WNT16, EIF3I, ZNF100, MEF2C, NFXL1, ZSCAN16, ITGA8, TET2, ZNF362, ZNF687, LARP1, GTF2A1, LCN2, TDRD12, ACVR2B, ZNF777, PINK1, CDH13, GTF2IRD2, ZNF396, FEZF1, EN2,
RDX, SMAD2, HMBOX1, HDAC8, RPAP2, ATAD2, USP7, TCEAL8, DDX54, KDM4A, SLC11A1, FOXG1, KLF16, PARP15, VHL, ZNF383, MBTPS2, FADD, CDK5R1, CBFA2T2, BRCA2, APOBEC3F, ZNF101, ZNF835, IFITM3,
DND1, ITGB3BP, SIX1, ZBTB42, ATP1B1, ZNF571, DSG4, IFI16, OBI1, ASPH, PAX1, FOXD4L4, CEBPD, CAND1, AIRE, CD86, BUD23, HOXD4, MAPK8, ZNF181, SERPINF1, ZNF700, SPAG8, SUV39H2, ZNF22,
IFNB1, UQCC2, UTY, CDKN1A, TNFAIP3, LMO4, ZNF800, SP3, NFKBIL1, ZNF408, ZNF470, CIAO1, FOXI1, STAR, IFNK, PTF1A, ZNF227, HNRNPU, ZNF611, DXO, EPC2, TRIB3, EMSY, SCAI, NR2F6,
USP21, PARP1, ZFHX3, EIF4G2, CAMK2D, SPIB, ELL, COMMD7, SOX7, ID3, DUX1, RAG1, MYO6, CREB3L4, ZXDC, ZNF785, GATAD1, EIF5A2, ZNF276, RBPJL, GALR2, ATP8B1, NCOR1, EID1, RAI1,
ZHX3, LHX9, MRTFB, SUB1, RBBP7, FSTL1, ZNF791, DAXX, HDAC4, ANKRD1, RARA, NFE4, TP53, BARX1, ZNF112, BIRC2, HEYL, FGFR4, ELOA3DP, EIF3E, SGF29, CTBP1, PSPC1, TICAM1, LEP,
HOXB5, DUSP26, SYK, KAT8, NFAM1, APEX1, TRAF6, LIN54, PPP1CA, SOX12, ZGPAT, MLXIP, CHD1, ZNF526, IKZF2, ELP2, ZNF799, IHH, MED6, MNAT1, TADA1, RBL2, SSX5, POMC, SGK1,
PPP1R12A, TSPYL2, ZNF316, MAPK11, DLX4, KAT6A, AFF2, GZF1, COMMD10, IKBKG, PHF12, ZNF253, CUX2, RAMP3, GABPB1, ZBTB40, BCL9L, ZNF17, FZD1, ZNF665, NCOA2, POLDIP3, TAB3, TFAM, IRX1,
IKZF5, NTRK2, DHX33, BRF1, ING2, TRIM13, ZNF682, BLM, UBE2D2, MLLT1, UCN2, LPIN2, ZNF451, CREBBP, NRBF2, ZNF143, GATA2, XBP1, KHDRBS3, MUSK, RFX5, TAF8, PRAMEF6, ADCYAP1, STK40,
CAMK2A, ARNT2, FOXD4L1, PRDM14, ZNF48, NAB2, AHR, ZNF516, ZBTB14, PLK1, CBX4, UBE2D3, CBX6, JUN, MLLT6, TRIM14, ALX3, MARF1, ILF2, ZNF544, CDK8, WASL, HEY2, GTF2I, YWHAB,
ZNF821, KDM6A, WNT8B, SCYL1, ZNF146, ZNF189, ATN1, ZNF701, IRX6, TGIF2LX, NDFIP2, ASH2L, ARHGEF2, TGFBRAP1, ZNF410, CDX1, FERD3L, SCX, ZNF211, COMMD6, ARID1B, CASP8AP2, PBX1, WIZ, PITX3,
DCAF6, SLC4A5, ADM2, ZBTB17, PRRX2, HIC2, CRYAB, IL7, FRYL, IRX3, CDK4, BIRC5, ZNF142, MNX1, DAPK1, UBA52, DICER1, KMT5A, KANK1, NAB1, SUPT16H, MKNK1, CSNK2A1, ARID3A, ZNF669,
POU2AF1, SLC26A3, ZBTB1, EHF, WT1, NR2F1, SBNO1, ZNF76, PHF14, TRIM31, KDM4D, ELF4, ITCH, SOX4, SMAD4, NFATC2, ZNF710, MED21, RASL11A, ZNF641, MIER1, MBD3L1, NRG1, AHSP, HNRNPDL,
FOXR2, BMP5, ADK, PCGF6, SCML2, ZKSCAN3, UBE3A, AAK1, DPY30, PPM1A, ZNF230, TEAD4, HMGA1, NLRC3, ZKSCAN5, ST18, PTCH1, IFNAR2, VAX1, HES3, UXT, USP22, ATXN3L, FNIP1, ZNF92,
WWC2, TRAF3, GATA3, MORF4L2, AIF1, ERN1, VGLL4, EIF4EBP1, CCNA2, SPRY2, NSD1, ZNF597, RPS6KA6, ABRA, ZBTB24, ZNF33B, GRIN1, EIF3F, ZNF549, ATF6, RIPK3, ZNF813, PROP1, FHL2, KAT7,
FGF23, RGS14, NANOS3, EIF4E3, AURKA, PRMT8, HEXIM1, USP19, BMP3, ACVR1B, JMY, PBXIP1, POLR2I, EMX1, USF2, ORC2, TCF21, DBP, IRF2, FLNA, GRIP1, UQCC1, MDM2, HOXD13, FOXC2,
CD46, ARGFX, ERBB2, FGFR2, PFDN5, IRF6, KMT2C, KLF12, TBL1Y, CRX, MED20, ELAVL2, CTDP1, ZNF559, BTF3, TRA2B, ZNF486, SATB1, PLSCR1, TLX2, USP51, HDAC2, DAZL, OLIG2, ZNF580,
HIPK3, EIF2B1, INSM1, IKBKB, ZNF514, EZR, TCF24, ALOX12B, SOX2, TEAD1, USP2, EEF1D, ALX4, PHF20, HCFC2, APLP1, IL18, COMMD2, CNOT3, DLX6, ZNF780A, EAF1, DCANP1, CCNC, GPER1,
SS18L1, ZSCAN1, BRWD3, TCEA3, HMGB1, PRDM9, FOSB, ZNF584, SPATA24, POLR1A, SCML4, CCNH, BNC2, FBXW7, VSX2, TGFBR2, COMMD3, CARHSP1, PURB, RAG2, SENP2, AATF, NONO, KDM5C, MAFA,
RPS5, ZNF592, RBM4B, DDX3X, YAF2, KAT2A, CDT1, ETV1, DBX2, PRKCI, CYLD, ZNF69, EN1, YY1, DLX3, EIF2AK1, ZFP92, HSF1, CYP26B1, TRAP1, MAGED1, ZNF510, PER1, ZSCAN23, HIPK2,
ACOD1, ZKSCAN4, ZNF587B, RBBP4, ACTR5, MED29, ZNF233, CCNE1, TRAF7, DNLZ, RBM38, BMP8A, TXNIP, ZSCAN18, TNFSF4, LRRC32, GTF2H5, PADI2, POLR2B, CREB3, COG3, PRMT2, ZNF493, HOXB7, METTL14,
RGMB, MSX2, BRD2, NR1I3, CHURC1, EIF2B4, PDLIM1, C1D, TRAPPC2, PYGO1, MBNL3, TSC1, KPNA6, DLL1, LARP4B, CRTC1, RUNX1T1, ASXL1, HDAC1, ZNF792, VENTX, DTD2, GCNT2, YAP1, BANK1,
PHOX2A, BCL7A, MAPRE3, EIF2B2, PCGF2, MBD3L4, CTIF, ZNF286B, CENPU, ABL1, PHB2, EIF1B, SKAP1, NFIX, DDX25, WNT7A, MSN, BAZ1A, ZNF30, RPS27L, SRRM4, NHLH1, IMP3, SLC6A4, CIC,
RPL6, SIN3A, PRDX5, PDX1, ZNF749, HMX3, SMARCAD1, CALCOCO1, RSPO1, IGF1R, PRAME, RASD1, DDRGK1, RHOG, LEFTY1, E2F2, ZNF266, LMCD1, MED8, TNC, MEIS2, ARID4A, ZNF541, FST, MC3R,
ZNF556, ZBTB7B, EEFSEC, ZNF735, PTH, TAF9, PKN2, EIF2A, ZNF660, XRCC5, SLC26A9, CBFB, CELF3, SMCHD1, RFX7, TCF15, RBPJ, S100A9, CTNND2, MACROH2A2, HOXA9, STK3, CD80, BMP2, SAP130,
HIF1A, CCDC62, BSX, NELFB, SUPT7L, RNF4, ESRP1, ADNP2, RRP8, CC2D1A, CNOT8, THRSP, TP73, EIF4G1, ZNF670, RCOR2, GFPT1, DKK3, BTRC, YWHAQ, SERPINF2, FOXO3, SFPQ, ASF1A, ZNF585B,
ZNF148, STXBP4, ZFP69, PPP3CB, ZNF460, SMYD2, ASCC2, TRAK2, SART3, BEX1, STAT5A, HOXC5, RNF111, DR1, ZNF518A, MXD1, CIITA, MED28, GRB7, IFNG, SLIRP, RBM15, FAM120B, ZNF772, ABLIM2,
PPARA, STRN3, OPRD1, ZNF534, CHURC1-FNTB, MAP3K4, ZNF502, DAPK3, IRF8, ARNT, EDN1, EIF4B, ZNF503, WWP1, DEAF1, NODAL, SLIT3, G6PC1, CAMK1D, DMRTB1, RXRB, ZBTB41, FOXO1, COMMD9, ZNF729,
HSF2, AHCYL1, DNAJB5, SMO, SMARCE1, DOT1L, PRAMEF22, GSC, WBP2, TBK1, ZSCAN5A, ARF4, EOMES, RBL1, SP8, ZNF384, ZNF44, ZNF816, EP300, ZNF343, ZIC3, ZBTB48, ING4, HNRNPH1, CDK12,
PLP1, PPARD, MAP3K9, SLTM, CDC45, TAF12, ROR2, ZNF221, ITGA2, TCF12, IMPACT, PTPN14, XDH, MED17, TCF7L2, UTF1, DKK1, ISOC2, CPEB3, ASCL3, CREBL2, FOXA3, ZNF620, SPZ1, IL5,
STK16, RPRD1B, ZNF7, RNF141, ZNF732, TAF1B, MAPK1, GMNN, SEC14L2, PITX1, HHEX, ZBTB20, PRDM10, FIGLA, PID1, MNT, DSG1, EPB41L5, PRKAA2, ZBTB45, MRPL12, PAXBP1, UBR2, NFKBIB, RCBTB1,
ZFP64, RHOQ, EAPP, RB1, ZNF705D, ZNF649, NR1H4, TSPAN1, DDX39B, RB1CC1, ZNF527, MAPK15, MAPK7, TP63, TFAP2A, MBD3L3, ZSCAN31, TIRAP, CDC5L, EPO, FOXQ1, TAF5L, NKX2-5, HNRNPUL1, CDKN2B,
LHX5, PIM2, FOXD4L3, DUSP22, PPP1CC, MLLT10, HOXA5, EIF2AK3, EID2B, BATF2, PLK3, ICAM1, FOXK1, INO80E, ASXL3, PROX2, USF1, AR, CRTC3, BRD8, ASF1B, PUS1, PRKG2, PHF1, NANOS2,
ZNF83, SSU72, ZNF140, ELF5, CCR1, ZNF425, DNAJC1, RPS6KB1, ZBTB35, BTAF1, ZNF329, SMARCB1, HMG20A, ZNF750, ZNF778, CAMTA2, PKD2, BCL6B, BRWD1, SERPINE1, HOXA2, CSDE1, MPV17L2, ELL3, ZNF26,
STX12, ANK2, SAFB2, ZNF84, NRF1, ZNF285, ZEB2, ZNF41, SLC35H1, UBXN2A, ZNF606, ROM1, PITX2, DMBX1, MAP2K6, PAIP2B, ANP32A, ZNF789, TBX3, ZNF551, BARHL1, SHH, SOX17, TOB2, ZNF547,
MIER3, TEAD3, ZNF397, POLR1C, ZNF468, ZNF335, ZNF354A, CGA, CIART, BMPR2, NFE2L2, TBX4, ACO1, BASP1, SHOX2, OLFM1, ZNF32, PYCARD, CRY2, MYRF, ELOA3BP, PIAS2, ACVR1, ZNF630, OLIG1,
POFUT2, ZNF490, PRRX1, ILF3, POLR1F, MSRB2, STXBP1, ECD, RHOXF2, KDM2A, EFEMP1, ZBTB21, PRR16, LARS1, BAZ1B, NUPR1, UPF1, NDUFA13, NR1H2, GCM1, MYT1, NOTCH2, ELOA2, ATRAID, MKNK2,
NKX3-1, ZNF473, NOD1, RPS6KA3, SENP1, NR4A1, LILRB1, GLIS2, GATAD2A, PDGFB, MBNL1, AHI1, CASZ1, PUM1, ZNF416, DLL4, TSHZ3, LTF, GTF2IRD2B, SCGB1A1, FOXC1, ZNF429, SNAI2, ERCC6, FOXJ1,
CIDEC, E2F6, TARBP1, BARX2, CAND2, JUP, TWIST2, CD44, RPS6KA2, RAX, UNCX, FUBP3, TADA2A, MBTD1, IFT46, FLCN, ASCL4, DPM3, SATB2, WTAP, SRY, RIOX2, ZNF296, ANKAR, ZNF350,
NOTCH4, NUDT16, DPM2, SOX15, RAD21, TBX21, NAT8B, NFATC3, APBA1, HLF, NEDD4, ZNF708, SETD2, HOXD9, ETV6, IL7R, KLF2, ZNF765, ETF1, SP1, SOX14, RITA1, APOBEC3C, RBM24, MAD2L2,
IRF7, ZNF578, HNF1A, SPDEF, PUF60, PRDM6, ZBTB2, ZNF528, POLR2E, GTF2E2, TNFRSF1A, POU1F1, ZNF439, ERP29, ATXN2, CTNND1, ZNF562, MAPK13, TRIM63, KCNQ1, WNT4, BBX, TNFRSF11A, ABHD14B, TRNP1,
ALK, PCBD1, ATF7IP, FOXB1, ZNF281, TBX10, ITGB1BP1, DYRK1B, CTNNB1, ELAVL1, IL31RA, SCMH1, ZMIZ2, PTCD2, ISL1, ZNF483, ZNF814, ZNF385A, BAMBI, ZNF318, ATF1, PRG3, NDP, CDKN2AIP, CRYM,
AURKB, HMGXB4, NTF3, SRFBP1, ATF7IP2, CRLF3, FOXO4, EIF4E, TRERF1, TSC22D4, PHF2, SSX3, CRTC2, BMAL1, PTGES2, CITED1, ZXDA, PRKD2, MECOM, BDP1, CELF4, NELL1, LPIN3, HELT, PRMT1,
DCAF1, LGR4, BAZ2B, ZNF217, EDF1, CHD6, TP53BP1, MED12L, NF2, CREM, DIRAS3, DAB2, SRF, DEK, RFX8, ATP1B2, MAP3K10, IKZF3, PRMT6, ATXN1L, THRAP3, AIM2, GNAS, DLX2, IARS1,
ATF4, SETD6, ZNF774, ZNF570, GNRH1, GRM5, ETV2, TRIM40, NIBAN1, CNOT11, CEBPB, MYBL1, PPIB, PQBP1, KRABD1, TFAP2B, NHLH2, ZNF812P, SFSWAP, NEUROD6, STAT5B, VIM, ZNF787, SNAPC4, LBH,
ZNF317, ONECUT2, ZBTB18, ATMIN, TTC5, ZNF506, PTHLH, LMX1A, NPNT, TWIST1, TC2N, EIF3G, INSIG1, SIX3, USP16, ZNF658, JADE1, OLIG3, ZFHX2, EIF4E1B, SMARCD2, L3MBTL4, MAF, HOXB13, MT3,
ZNF202, RARB, RUNX1, CENPB, INS, CYTL1, ZNF34, HNRNPK, TESC, ZNF267, ZNF782, HNF4G, PPP1R8, NOBOX, IGF2BP1, ZNF883, ZEB1, ZNF484, TRIM29, PSMC5, IRF5, KLHL25, CHD7, LRP5, KDM3B,
ANKRA2, HNRNPF, ZNF154, AGT, HMGN5, UBE2D1, E2F7, NGF, VDR, VIPAS39, SRSF7, ZNF239, F2, ZNF287, EMX2, C14orf39, GAS7, L3MBTL3, ZNF414, CCNQ, EPC1, PASK, ZIC1, CCDC88C, HOXC6,
NOG, INSM2, ZNF200, STAT3, LCK, PNRC1, MAPK10, NKX3-2, MYLIP, MSL3, RFX2, PSMD9, IGF2BP3, PHF5A, EIF2B3, TFCP2L1, RUVBL1, TDRD1, SEMA4D, PNN, RRM2, ZNF770, HSF5, CBX1, MKKS,
MACROH2A1, PPM1F, ZNF543, MAP2K5, MSC, ZNF780B, TGFBR3, SLC2A4RG, PHF10, CDC37, CLK1, SRRT, ESF1, HOXA11, HIRA, BZW1, ZNF14, DYRK1A, NFIL3, PRDM1, TRAK1, MYPOP, MED31, ZNF761, CKAP2,
PARP14, ALKBH4, HOXD12, SP5, PRDM4, PIWIL3, KIT, HIC1, PSRC1, YEATS4, AVP, CACTIN, CHD5, GCN1, ZNF626, ANKRD49, NEUROG2, ZNF77, INO80, EBF2, PATL2, ZNF80, POLR1E, ARID5A, TGFBR1,
FSHB, ZNF714, ZNF566, NR2C2, CITED2, ZNF517, ZNF677, UBC, NFATC4, CALCA, HAND2, ABLIM1, KLF3, ZNF16, TRIM16, GATA4, TGFB1I1, CDCA7, ZNF740, CRTAP, MAGOH, KLHL31, COMMD8, SETDB2, IQGAP3,
HTATIP2, CA9, ZC3H14, PPP3R1, POLR1D, ITGA6, CMKLR1, MDM4, WFS1, RALGAPA1, CAPN3, AGO2, BAG6, ZNF880, ZNF823, ENO1, ZSCAN10, SIRT1, PRKAR1A, ROS1, ZNF99, UBTF, NR2E3, NCOA4, ASZ1,
STK36, RELA, RAB7B, P2RX7, SNAPC1, LHX6, TFAP2C, POU5F1B, ZNF567, ABCA2, TOX2, ZNF134, CTCF, BARHL2, MTERF3, AKT1, ARID3B, RUNX3, ANK3, EIF4A2, XCL1, CDKN2A, FGF19, ZSCAN32, ZHX1,
POU4F2, PRKAG1, PCGF5, KCTD1, NR4A3, TIA1, GRHL2, EID2, TLR4, EPHX2, HELZ2, SCAND1, SORBS3, ZNF619, MEX3D, EGLN2, CHTOP, ZFP41, MYOCD, CAMK4, E2F1, SMARCAL1, PTEN, ZFP90, POU6F1,
ZNF398, NFIB, EIF3M, PBX3, ZMYM2, GATA1, EIF3L, ZNF18, BATF3, EBF4, ASCL2, PHTF1, RFX3, PAXIP1, ZNF394, SKIL, ZBTB44, RLN2, ZNF284, ZNF605, VSIR, OSR2, AMH, BCORL1, ZNF519,
CNOT10, GLI4, FGF1, SS18, ZNF683, ALDH1A2, VPS72, CTCFL, CAVIN1, PKNOX1, WNT1, GREM1, DUXA, LZTS1, MED1, ZNF697, CENPF, ZNF337, PSMA6, TAF13, SPI1, GMEB1, CNOT9, CCND1, TXK,
BMP15, KRABD2, RIMS1, PTK2B, EZH1, ZNF699, RPS3, IGF2BP2, SOST, DAZAP1, CSN3, DPF3, ZNF275, OR7D2, ANHX, ZNF229, COMMD1, TFDP3, NGDN, RNF5, RPTOR, TNRC6A, NTRK3, PTBP1, APOA1,
SP140L, WNT2, RORC, CNN2, LHX4, MYADM, HOXA6, DTNBP1, RCOR1, TLR3, CLU, PTCD3, ACVRL1, PRAMEF2, ZNF114, RNF14, ZNF423, LIN28A, ABT1, NFIA, SNW1, ZNF548, TACO1, ZNF491, ZNF561,
TRIM8, GSK3B, ZNF93, ZBTB25, POLR2J, ATF2, ZNF155, POU2F1, ZNF273, EBF3, UMODL1, LDB2, MALT1, ZNF808, EBF1, CCNL2, BMPR1B, PRMT7, ZNF726, RIPK2, TENM1, CARTPT, CARM1, DNMT3L, ZBTB6,
CEP290, RLF, THOC1, ZXDB, RFC1, HNRNPA0, ZNF45, MYNN, MTF1, KRAS, NKX1-2, LAMP2, WWC3, TAF1C, PRDM2, BCL3, UPF3A, NEUROG3, ZNF558, CCNK, GPBP1L1, IL16, IRAK1BP1, MAP2K3, MATR3,
ATP1B3, ZNF667, ZNF300, ZNF157, FHOD1, ZNF223, MYF6, OVOL3, TSHZ2, ELK3, SLC39A5, NACC2, DMAP1, NR4A2, ANXA7, RIGI, ARHGEF11, POU2F3, CNOT6L, SOD2, EED, ZBTB47, KLF9, ATOH1, APBB3,
ZNF141, EIF2B5, KDM7A, ZNF442, PRDM8, NFE2L1, HOXB6, EVX1, EIF3A, CPN2, ZNF583, WNT6, ZNF292, GTF3A, NKX2-4, PPARGC1B, LSM14A, SCAND3, NR0B1, PIWIL4, TLE1, MAFB, SLA2, ZNF326, NKX2-3,
SMAD6, RNF25, IRX2, DNMT1, KRABD5, ZNF615, GRHL1, GNL3, TBX1, TLE6, ZSCAN29, ZNF587, FOXR1, TAF1L, MYDGF, TMEM229A, TCF19, PIAS4, HIVEP1, NR2F2, ZNF768, ZNF319, MMS19, DERL1, ZFPL1,
SFRP1, PHIP, GLIS1, TRAF1, VGLL2, ZBTB26, KDM3A, ZNF432, POU2F2, SFRP5, HOXC8, SP100, BRDT, TCF4, ZNF689, GDF9, SOX21, PHB1, ZNF716, ZNF593, TLX1, DDIT3, NLRP3, IRAK1, ZFP36L2,
HNRNPA2B1, TSKU, MAML3, IL33, WNT10A, P2RY1, INPPL1, DRAP1, ELOA, GBX1, UBP1, EAF2, COPS5, SUPT6H, MLXIPL, RNF207, RNF168, INPP5K, NAT8, ZBTB9, SNF8, DACH2, MZF1, CAV1, GREM2,
SOX5, BMP10, ZFY, NR2C1, TNFSF18, HOMEZ, MID2, NPAS1, HAX1, REST, MAFG, KLF6, IARS2, SND1, POLA1, ALKBH2, DACH1, PELI1, MTERF4, VIP, ICE2, CSRNP1, SREBF1, RXRA, BACH1

Link: http://amigo.geneontology.org/amigo/term/GO:0010468
